metal resistance: increased (cadmium dichloride)
Saccharomyces cerevisiae S288C, Saccharomyces Genome Database phenotype annotations

Parent terms: is a metal resistance: increased

Genes whose perturbation gives this phenotype (13):
- UBC4 (E2 ubiquitin-conjugating protein UBC4): overexpression, classical genetics PMID:18466927
- SIZ1 (SUMO ligase SIZ1): null, classical genetics PMID:23443663
- VMA16 (H(+)-transporting V0 sector ATPase subunit c''): null, classical genetics PMID:32291875
- YCF1 (ATP-binding cassette glutathione S-conjugate transporter YCF1): activation, classical genetics PMID:18667437
- OLE1 (stearoyl-CoA 9-desaturase): overexpression, classical genetics PMID:30085078
- MDL1 (ATP-binding cassette permease MDL1): null, classical genetics PMID:12875842
- ATE1 (arginyltransferase): null, classical genetics PMID:27685622
- RIM15 (protein kinase RIM15): null, classical genetics PMID:32248397
- CDC34 (SCF E2 ubiquitin-protein ligase catalytic subunit CDC34): overexpression, classical genetics PMID:17904100
- POL32 (DNA polymerase delta subunit POL32): overexpression, systematic mutation set, abrogates toxicity PMID:27693355
- HAL5 (protein kinase HAL5): null, classical genetics PMID:18667437
- MET17 (bifunctional cysteine synthase/O-acetylhomoserine aminocarboxypropyltransferase MET17): null, classical genetics PMID:17904100
- CKA1 (casein kinase 2 catalytic subunit CKA1): null, classical genetics PMID:18667437
